Factor: SUMO2 (small ubiquitin like modifier 2) (part 3 of 7)
Species: Homo sapiens
Database: GTRD 20.06
Method: at least one ChIP-seq meta-cluster of the factor in the promoter, -1000 to +100 bp from the transcription start site

Bound genes, continued:
RNF217-AS1, THG1L, VPS37C, ETNK1-DT, TFDP1, IQGAP1, ABCG1, AP002008.1, TCTN2, MSTO1, FOLR3, PRSS36, ENSG00000249216, RNF213, NCK2, PSMD7, UNC45B, ENSG00000283321, WDR41, RNF169, ENSG00000250644, SLU7, CTU1, PHLDB1, PRX,
DMP1-AS1, CXCL12, FHAD1, SSH3, TRAPPC1, TRAPPC8, ENSG00000232947, TELO2, ZFHX4, C20orf96, RNVU1-2A, EXOC6, ENSG00000258311, TXLNG, PRELID3BP5, BAG6, ZNF337, SNRPD1, ELAC2, ENSG00000278040, CNTN4, ENSG00000272894, ABCF2, SYCE2, DAP,
HNRNPF, STAU2, SH3BP4, AP5S1, BICRAL, LINC02912, ICAM2, BCL9, VAT1L, TBXT, RHOT2, SPATA1, H1-2, RMDN3, FAM110B, ADCY1, LMNB1, LINC02983, UBN2, AL590440.1, PPP4R3A, GAS6-DT, TMEM140, SLC67A2, M6PR,
QRSL1, ADAMTS10, GPRIN1, AFG3L2, CCM2L, EHD3, AC092839.2, ZMYM6, AC093512.1, GSK3B-DT, PET117, GREB1, AOPEP, F12, RPS14, CORO7-PAM16, CREBBP, KLHDC1, ENSG00000228043, EMC9, H4C2, CCN5, RNU6-658P, SUGT1P4-STRA6LP, GAS1RR,
RNVU1-4, SEZ6L2, SLC27A1, PEAK1, RNU11, ZFP90, VWA2, YPEL1, ENSG00000225978, DDX11, C5AR1, ENSG00000250658, TIMP1, AC005696.1, AC026355.2, GLIS3, ERC1, ENSG00000256128, AC092068.1, ENSG00000223928, KCNT2, ARL5C, ENSG00000261130, NXPE3, C8orf82,
ENSG00000227181, CANT1, SMCO4, ENSG00000237004, CCNF, DKFZP434A062, DHTKD1, GYPC, RMND5B, LCEP4, RNU1-62P, MICOS10, SMARCA4, TMF1, KIF18A, PDE2A-AS1, ADA2, GRAMD1B, DBF4, EXTL3-AS1, HMGXB3, MIR545, TRUB2, SPAG6, LOC124907725,
ENSG00000259826, APTX, PTCD1, RASSF8, ENSG00000265008, PPM1K, HDAC11, TMEM237, S100A2, RN7SL1, AC106795.3, CCDC9B, ENSG00000279397, IQCC, AIRN, PPM1M, ZMYND19, AXIN2, UGCG, SLC5A4-AS1, AC107884.2, CTNNBIP1, IDH3A, DTD1, SLC9B2,
AC005546.1, ENSG00000279394, RPL7L1P8, METTL25, DNAJC9, SOWAHCP5, CALU, TTC21B, MYL6, LOC124905013, STAG3L4, PTPMT1, RNF111, RRAGB, CYP4Z2P, RN7SL230P, LOC101928893, ENSG00000237945, WDR35, WDR7, FAM161B, ENSG00000259363, EDDM13, IGLVV-58, BLVRB,
PTPN6, CFAP119, ENSG00000267561, USPL1, AP003119.3, AC114956.3, TMEM209, TOM1L1, LOC105375992, WBP1, HOXA13, FSD1L, STAG2, XCR1, ANPEP, ZNF236, NAA40, LINC01291, LINC03133, UTP15, CASKIN2, ENSG00000270666, ENSG00000182230, ZNF473-AS1, ENSG00000230427,
NEK8, LOC101927839, RNU2-19P, ZNF620, ZNF879, MT-TR, RSPH1, PCP4L1, ENSG00000236053, GPATCH3, NKILA, AC004053.1, CEP95, ENSG00000226976, FNIP2, AC090791.1, AL031848.2, PIGQ, GJC3, ASCC3, CKAP2-DT, AC008280.3, ST6GALNAC5, RPL11P5, ZNF493,
DNM3, GNB4, TCAM1P, AC007563.2, CADPS2, TM2D1, ENSG00000172014, ENSG00000257169, IGFL4, AP003774.1, MAX, PGBD5, GXYLT1P7, CDCA5, RN7SL518P, LINC01730, CATSPER2P1, SH2D6, DPH6, IARS1, CCDC177, RAB3IL1, MRPL57, ENSG00000179101, SELENOH,
ENSG00000283635, POLR3B, SDAD1P1, IFT54, AC003992.1, TRPC7, CHID1, HSPB1, LINC01056, SLC52A2, GRAMD1A, GTF2IRD2, MORC3, APOF, BIVM, NCK1-DT, RAD21, ENSG00000214826, SNAI3, LINC01825, AL023881.1, ATP11C, KLF1, HSPA12A, NDUFA8,
ABRAXAS2, POLR3F, C3orf52, CLDN1, ENSG00000237553, STAG3L5P, OVOS2P, LINC02733, LOC124904721, LRRIQ3, CACNA1B, ENSG00000259560, TMEM121B, JAKMIP2-AS1, SRP72P2, PLCXD3, AC005625.1, AL080276.2, STK11, AP001267.1, NSMF, ENSG00000279681, VANGL1, MAP6D1, ANGPTL3,
ZNF451, RIOX2, RORA, LINC00853, PRR23B, ENSG00000267001, PUM2, CDKN2B, ZNF485, ENSG00000283117, ENSG00000273432, SLC33A2, LYPD1, ENSG00000206417, ENSG00000253204, INO80B, RPS23P9, MT-TL1, TLCD3A, NUP93-DT, TXK, NFATC2, LZTS1, C16orf86, HSD17B14,
NYAP2, ENSG00000230992, AC078828.1, MATCAP1, CDRT15P3, STAMBP, KRT10, PYGB, ENSG00000215452, ARHGEF2-AS2, AL691432.2, ENSG00000267827, AUH, ENSG00000272657, ZNF572, LINC02226, ENSG00000260173, RAB30-DT, MPPE1, INSYN1, NDEL1, ENSG00000186854, HOPX, LCE1F, SPIN3,
PODXL2, ENSG00000259215, PRUNE1, LMF1, UPP2, SLC34A2, LINC00620, FUBP3, PANO1, C9orf43, OFD1, PRAME, TRMT2A, STYK1, ARPC2, RPS10-NUDT3, AP001025.1, VAMP8, MYO9B, ADGRL2, SDHAP4, ENSG00000267282, C1orf21, TENM3, LSS,
GADD45GIP1, DLX5, CSRNP1, CPLANE1, GDF11, SLC16A4, PIP5KL1, AP001596.1, MIIP, LINC01348, GAS5, LINC01097, ANGEL1, SAXO4, RABGEF1, MAP7D1, ST8SIA1, DUSP16, MUS81, TMEM186, ZNF260, TRIM52, CUTC, CARS1, AC007250.1,
FDX1, RASAL3, FMNL1, ASF1A, AL355312.2, SEC13, MIR3921, PSME4, BCKDK, PKN1, RHOB, ZNF558, ENSG00000228350, SEC11A, NT5M, ABHD2, CHRNB1, ENSG00000256155, KMT2D, CCNJ, ENSG00000232096, DUSP4, THBS2, AP4S1, TBC1D31,
TTC7B-AS1, TUBGCP6, ENSG00000235957, MARCHF8, JSRP1, LONRF3, USP24, LOC100422399, MKNK1, FOXD1, ENSG00000277269, PHOX2B-AS1, CBX3P2, CCDC136, FGFR1OP2, FAM111A-DT, CARMIL2, AC013726.1, ENSG00000255508, PBX2, MGAT5B, TMEM50B, GALNT7, TMEM273, ENSG00000225880,
BATF3, CDK7, AC051619.4, YWHAE, LOC101927661, CDCA3, GALC, NXT1, ADRA2B, KIF22, AL359636.1, OR7A5, RN7SKP283, AC009117.2, METAP2, PHRF1, PIM3, TRIR, ZNF362, CBR3, TFG, ENSG00000283138, LRP4-AS1, MAPK6-DT, KPNA3,
AC012150.1, RNFT2, NDUFB2-AS1, ARL2-SNX15, ARMCX5, PGCKA1, ENSG00000261349, NRIP3, SLC39A14, ZDHHC8, ENSG00000282024, KANSL1, METTL8, LOC101928682, CAST, ENSG00000283189, VPS45, PTS, ENSG00000279885, RILP, AC245014.3, ROR2, RAET1E-AS1, PFDN2, LYSMD3,
AC114803.1, RNU6-226P, FAM174C, CABP1, TSPEAR, TRIO, EPC1-AS1, TRIM68, BTBD9, BDP1, TRPC4AP, YBEY, MIRLET7IHG, KLRD1, LOC124900361, MIR4729, CENPI, TLCD1, SF3B6, ZMYND12, FNDC10, RNA5SP512, VASH1, STIL, ENSG00000215124,
HBP1, USP17L24, ENSG00000214669, ALG6, MAGOH-DT, BPIFA1, PAN3, LIMS1, CRKL, SORCS2, LOC644169, HIPK3, LOC101927708, RPL5P7, LINC00687, MYO1C, TRAPPC10, TRAV36DV7, EEF1A1P8, GMNC, ZNF385B, SCGB2A1, H2AZ2-DT, PCSK5, GALNT9,
ALAD, NDUFAF4, SH3RF2, KNTC1, ENSG00000139323, MTFMT, MED12L, PIK3C2A, ENSG00000267312, ZCCHC10, FLI1, AIRIM, AGO1, PARL, ARHGEF28, C12orf43, SLC17A5, MAPK9, ALKBH3-AS1, ENSG00000267335, ERLIN2, ERAP1, POLN, SF3A1, LOC102723878,
TMEM120A, CACNG8, CENPX, SPRING1, SQSTM1, STOML1, TMEM255B, ENSG00000244346, ENSG00000227014, LRRC8D, NBAS, AL136982.7, ENSG00000233792, SMIM30, SF3B2, HECA, RPS6KA2, SKIL, DIS3L, SHARPIN, CELF1, LMAN2L, GTF3C2, LYN, PIAS4,
ENSG00000184414, HES2, USP35, AL139246.5, GADD45A, ALG3, PHF21B, TMEM263-DT, CDCA8, TDRG1, FRMD6-AS1, RN7SL371P, MEIOB, LOC107985532, GUCD1, ENSG00000186493, RUBCN, ENSG00000256464, RGS9BP, ZBTB17, TNKS, CD99P1, ENSG00000259319, UHRF1, HDDC3,
HEXA, PRR3, RLIM, MRPL2, CKAP2L, TANK, MIR3165, TMEM198B, FARSA, SDC1, NAIF1, YTHDC1, S100A11P9, BCLAF1, CEP57, CNPY4, AC005100.1, AP000355.1, NCLN, MARVELD2, NIPSNAP3B, AP3D1, KIZ, BRME1, PES1,
ATXN10, A2M-AS1, RALGDS, TIGD1, HSPA1B, ENSG00000253383, BCOR, ENSG00000279900, ISY1-RAB43, LOC101929609, AC008543.5, SMIM13, LRRC32, LOXL3, NAP1L2, NME1-NME2, ENSG00000279407, LINC03011, ENSG00000132204, ZNF736, RNU6-181P, POGK, DNAAF1, MIR6781, YES1,
IRAK1, ZMYM5, CALD1, PARD6A, ETFA, ZNF554, SLCO5A1-AS1, MIR149, SH2B1, FBXO5, SLC71A2, GOLGA8B, AC008641.1, PIM1, CXorf58, ENSG00000273137, LRCH1, NEMP2, PRDM6, AC009522.1, TMEM105, HEY2, MRPL42P6, YDJC, ENSG00000226840,
ENSG00000237138, OR51C4P, RNF20, FMR1NB, ACOX3, LINC02202, BMERB1, ENSG00000178636, TSNAX-DISC1, SNAPC4, ENSG00000214843, TIGD4, ENSG00000229715, FITM2, ERCC5, WDR62, GALNT3, TREX1, TMEM254, PTPRK, OLFM1, KRTCAP3, COMT, TRMT6, BLVRA,
PARGP1, ENSG00000278999, COL9A3, NALF2, PPP5C, AC097641.2, ENSG00000259354, MTCL2, ZNF225-AS1, ENSG00000249741, ANKRA2, RPS6, AC020659.2, SHC1, UBAP2, ARPC1B, ERG, AC022537.1, CHST13, TMEM158, C1orf198, RN7SL75P, ENSG00000260281, RNF103-CHMP3, SNX11,
QTGAL, SBNO2, NMD3, LINC02293, PIGN, EOLA1, CSTB, RASGEF1C, ENSG00000283023, RNA5S17, ULK3, RSPH6A, ZNF783, TYRP1, UBQLN2, LOC124900316, ITFG2, ZNHIT3, SYNGR4, PPP1R13L, MIX23, SEPTIN2, ZNF254, AL390760.1, U4,
LEF1, AP001063.1, MIR3188, AP001599.1, ENSG00000213778, CSRNP3, ENSG00000255760, PPM1H, ENSG00000267598, MACROH2A2, SMURF2, SMU1, VRK2, MIR4519, ZWINT, AMANZI, ENSG00000259347, HERC2P2, WDR1, RYK, AP000721.2, ENSG00000234571, NEFM, SVEP1, H2BC21,
LINC01018, AC015795.1, RBMX2P1, AC127002.2, GOT2, SNHG16, NEDD8-MDP1, SPATA33, AC004895.1, BCAP31, GGT7, CLPP, AP001107.5, ENSG00000280035, AL133387.1, SAR1A, ENSG00000260874, TMEM100, WBP11, SLC26A5, SAYSD1, ENSG00000184012, ATP5F1C, RPP25L, ENSG00000280242,
PSMD2, TUT1, USP53, ILF3, MAGI1, CANX, ZGPAT, SGK3, TAF5L, EIF2D, LOC105372295, TDRKH, ENSG00000278997, BMP1, YPEL5, WASHC5, AC068831.6, ENSG00000237517, SYCE1, ENSG00000279460, UNC80, SENP8, PRH1-PRR4, KBTBD6, ZNF613,
ENSG00000253852, KBTBD11-OT1, ZNF557, CLMP, EMILIN2, KCNH4, EMID1, ZNF608, FAM131B, ARL13B, POLR3H, ENSG00000227438, SPSB3, ENDOU, FANCB, EIF3A, MIR7155, APLP1, ZBTB32, VSTM5, PKIG, ENSG00000251685, OSTM1, LAT, TOMM22,
EXOC3L4, SGPP1, THUMPD1, NACAP10, DCAF12, VIM2P, ENSG00000266673, ZNF799, AP000692.2, AL158847.1, AP3B2, LINC03065, FAM43A, PCYOX1L, RNU6-361P, AC093904.1, SFMBT2, LINC01778, CACNA2D3, PEX1, ENSG00000264920, LAS1L, ARL1, BAP1, TIMELESS,
ENSG00000253695, TM4SF19, BROX, HIRA, SPSB1, SNRNP70, AC007601.2, SACK1D, AMN, PTRH2, ACTRT3, AC112907.1, ETV6, UCHL3, ATAT1, LEFTY1, GNPDA2, RNF227, ENSG00000278144, EPS8L1, AC010976.1, SEL1L, TMEM106B, ENSG00000272721, USF2,
AC079313.2, CDYL-AS1, C6orf52, RNPEPL1, METTL15, BISPR, CCDC126, ENSG00000265818, PTPN5, ENSG00000248693, ALG10B, MT-TE, ADA, MRPS6, AC007375.3, ENSG00000255188, EVA1C, HMX1, STX7, EVC, PLPP6, ENSG00000270775, HGS, PRDM4, PINX1,
RN7SL680P, RNF25, FAM222B, ENSG00000258924, UBE2J2, ADK, AL031600.2, ARHGEF7, KCNB1, STEAP1B-AS1, SIRT1, OSBPL3, MRPL42, TM4SF1, CDKAL1, PRKCI, PIK3R4, ENSG00000223433, LZTS2, TRPM7, RPL34P29, RCC1, HNF1A, SHMT2, TFB1M,
EP300, NDUFS5, HSF4, PRKAR1B, ENSG00000275589, CLN6, ENSG00000223741, NRG4, MARK2, VSTM4, PRR4, CCZ1P1, LOC101928782, ENSG00000231881, TBXAS1, NECAP1, AL357078.1, LOC124902769, ACTR2, TAFA4, PLEKHM2, NACA2, PHTF2, PFN1, SCN2A,
MMP24OS, UBE2L5, ENSG00000267676, CIRBP, MIDEAS, ZNF546, LOC102724135, RPUSD4, ECPAS, AC120498.9, AC006460.1, NAV3, ATOX1, TSPAN13, CIAO2B, HMG20A, PRR29-AS1, FRMD1, AP000474.1, UBQLN1-AS1, SLC6A17, CACNA1G-AS1, AC106873.1, NEK9, MTFP1,
ENSG00000256966, ENSG00000267059, ZSCAN2, CPA4, RNU2-4P, GFRA2, KHDC4, ZNF615, ADSS1, MT2A, SNORD114-11, AL161938.1, H2BC11, AL022157.1, FAH, PTPRU, ATP6V1G2, DFFB, ENSG00000261424, FGF14-IT1, CENPE, AC015967.1, LINC00907, SCARA5, ENSG00000229751,
DZIP3, PHF24, PPIB, CLSTN3, LARP1, HSH2D, GSTM4, AL365203.2, GRIN2B, CTDP1-DT, KAT14, GALE, LINC00958, HERC3, WRAP53, CSE1L, ABCC5-AS1, ENSG00000187695, PIAS1, RNF157, NHLH2, ZNF780B, RPL21P74, ENSG00000271099, SAXO3,
ZNF165, PPP1R3E, PHOX2B, ENSG00000224505, SYT1, PRMT2IP, CCDC144A, MLF1-DT, ENSG00000265574, LINC02303, NDC1, RNASEH1, BNC2, RPS6KA5, ABCA13, OS9, PTGFR, PMS2P3, ENSG00000237352, SEPTIN4-AS1, HYI, CATSPERD, ZNF837, CREB3L3, ENSG00000227179,
NOTCH3, SH3RF1, SYNC, GORAB, ENSG00000228839, LINC01356, NEIL2, AC084018.1, ENSG00000236944, SNX21, CSTF1, CENPK, ZBTB41, SCAND1, MTND4LP2, SCGB2B2, ENSG00000231471, CPNE9, AL354861.3, UGT2B15, LOC105372705, SAV1, IFRD2, ZSCAN32, SLEAR,
LONRF2, ENSG00000270299, CPSF1, CNNM3, ZW10, RERG, BMS1, ZNF286A, ENSG00000224043, ENSG00000255236, VMAC, PABIR2, ENSG00000216519, SH3BP5, ZNF430, MTNAP1, CBX2, SOX1, PCBP3, ENSG00000267140, ENSG00000270412, AC010719.1, NPFFR2, ZNF496, ZNF383,
SNX14, MPDZ, CAPN7, ENSG00000230021, FAAP24, DENND5B-AS1, CTBP2, PRECSIT, MAGT1, SNORA21, CTSZ, LOC124900174, AREL1, RNU4ATAC18P, PPP6R3, C1orf220, MFSD2A, CLASP2, SPATA17, CASP4, PDE11A, ENG, PTK2, LPCAT1, AC004832.4,
ARRDC1, TCFL5, LOC105375050, VPS9D1, TMUB1, LOC124900192, KCTD1, ATP2A2, NEO1, BIN3, MLST8, AL645465.1, COASY, PPP1R3C, CCDC137, TUBA3FP, ZNF136, PNRC2, EDC4, CIMIP6, PSMB4, VEPH1, SP9, EMC2, ACTR1A,
CCDC51, RBMS3, MS4A8, DOCK1, ENSG00000270419, ENSG00000258284, JAGN1, RPL7AP47, AC011352.3, HAUS8, PTCD2, ENSG00000219627, ANP32B, TMEM178B, LINC00184, AC100830.2, PRDM1, FTH1, ILDR2, KRT4, RNU2-63P, AC099524.1, UBALD2, ENSG00000258539, ECI2-DT,
HMGCS1, LINC02392, RPS23P10, CERS1, HIST1H3B, DTX3L, SNORA16A, ZC3H10, RTL9, TOX4, GPX5, LINC01013, WDR90, ENSG00000262294, SPTLC3, RN7SL382P, PREX2, GNG7, AC005332.1, EIF1B, SLC25A15, ENSG00000270604, TMEM258, COG5, TYW1B,
ENSG00000253669, POTEH, ENSG00000260526, SLC25A13, ELL2, MAN1B1, IQCF3, CHRM1, SERINC1, KCNC3, ENSG00000225675, RN7SL43P, PTGS2, PCGF5, ENSG00000255606, ENSG00000254687, ZSCAN16, LINC02981, FAM174A, ZHX2, TRNT1, RPF1, CBLC, TTC14, RPS3AP28,
NDUFA3, ENSG00000267778, ENSG00000250634, ZNF708, LINC03126, OSMR, UTP14C, TBX10, STARD9, ENSG00000206828, ENSG00000260608, TRBV12-4, ENSG00000229694, CIBAR1-DT, RN7SL70P, RNF34, ENSG00000234844, FHOD3, RORA-AS1, MELTF, NKX3-1, AL137802.2, AC022884.1, TCF4, NDRG1,
TOX2, HSF2BP, AC068473.5, CCL14, FOSB, ATCAY, AP001625.2, LINC02236, POLQ, PAIP2, DNASE2, TRAM2, APPL1, H2BC1, LINC02693, ZNF689, SLC25A6, PPP2R2A, DYNC1LI2, ENSG00000215546, ENSG00000225728, FCRL4, MRPL44, ZBTB20-AS1, JMJD7-PLA2G4B,
ERAL1, TMEM18-DT, SLC22A3, EIF2A, RHBDD2, XRCC1, UXS1, AC093702.1, LAGE3, RNU6-1034P, XPO1, PM20D2, FNTA, TXNRD1, BMP4, ESYT2, NNMT, GBX2, ZNF227, STT3B, ENSG00000260342, KRT15, HLA-F-AS1, RFX5-AS1, KLHDC2,
KIFC3, AC005522.1, ZNF773, AC040934.1, MYC, RPS23, H3C4, IL33, MT-ND4L, AC078852.2, ENSG00000278966, TBC1D30, PDCL3, EMC6, SLC22A16, EXOSC8, WDR12, PRMT6, AC010536.3, AL390066.1, AC026770.1, ENSG00000226644, PTGER2, MMP14, COQ10B,
PPHLN1, DNAJC9-AS1, ZNF576, RIPOR3-AS1, SCAMP3, CASP8AP2, ENSG00000225870, TSHZ2, CLEC2D, ITPA, ENSG00000254333, ACTN1, HTR5A, GMPR, SCAND3-AS1, TCF25, AC012307.1, FAM120C, MATK, B3GALT4, GTF2H5, MIR4257, SLC9A6, IGFBP6, PDE8B,
EGF, VTI1A, SLC45A3, ZNF696, AC008115.4, AL445645.1, VTI1B, AATF, RFPL2, ENSG00000279340, PDE6G, ENSG00000260007, ENSG00000230183, AP2M1, MACROD1, SULT1A1, CYP4F8, RNF31, COMMD5, AIMP1, COL4A3, ENSG00000159239, TALDO1, EXO1, MIR5702,
SIVA1, LINC01637, MIR9-3HG, NOC2LP1, ZNF614, BUD13, IER2, NAXD, CTNNA3, NDUFC1, PCDHB7, STEAP4, AGAP2-AS1, AL360268.2, GFM1, ENSG00000218772, TARM1, ARF3, ELP5, TXNL4B, ATM, TAB2, RNU5A-5P, PPIAP30, ZNF384,
DENND6A, ENSG00000254762, MIR8059, ENSG00000277941, ENSG00000279909, CA2, ZFYVE21, PBLD, LINC02476, LINC02831, ZNF542P, PLEKHA3, FAM13C, LOC105375781, AP001160.2, H2AC20, ENSG00000197536, CNTD1, RDH11, CLDN6, PTGFRN, MIR200C, KLK13, DBNDD2, ABCA8,
OAS1, PKP1, MRPL13, LOC105375743, ZNF530, MRPS28, GNA13, KRABD3, LINC01962, TSPAN9, BOLA3, CREG2, TUBB2A, MAP2, GCAWKR, YIPF7, RIGI, SGPP2, ENSG00000267426, LIPE, SLC7A6OS, ARNT, ENSG00000277830, CT45A10, RAB21,
ZNF407, BRD3, COMMD4, ZNF570, NEB, MIR1289-1, MORN1, NFS1, PSMD6, SH3PXD2B, AC005197.1, SNUPN, METTL23, ENSG00000255966, ANKRD52, CDIPT, ZNF747-DT, PPCDC, PDE2A, METAP1D, SNRPA, NEGR1, ARMC6, KANSL1L, SUV39H1,
AL049594.1, CSK, ZNF702P, RNF138, ASAP1, ENSG00000275646, SSB, PITRM1, UBE2Q2, C8orf34, TIMM9, PRDM10, ELANE, LYRM1, LINC02231, EIF2B1, TBC1D19, ENSG00000227671, ANKRD63, NUDT7, FH, STRN4, ZBTB2, AC117383.1, ENSG00000230104,
FYN, NR1I2, DNAJC21, MCUR1, LOC124903098, ENSG00000230204, BFSP1, ZNF850-DT, TSG101, LINC01756, ZNF687, BEST3, STT3A, TTL, SLC71A3P, LINC02944, SYT6, DEF8, AC243829.1, RDH13, AC096773.1, TULP1, PCF11, GLT8D2, FASN,
SWSAP1, ZNF277, SEC63, FZD6, ENSG00000271853, ENSG00000278969, ENSG00000225981, EBP, ESPL1, TUB, ENSG00000217643, SLC25A53, ZNF69, RASSF7, TNKS2-DT, ATP5F1D, ZCCHC12, SHISAL2B, NT5DC3, MED9, SDK1, STAM-DT, KIF12, ATP23, GNA14,
RNU7-195P, NSMCE4A, GOLGA6L6, GATB, LAMA3, LINC01695, GATA2, RNU6-1, SALL4, PITPNM3, APOL3, AL672277.1, NADK2, RNU6-925P, ZBTB34, FBXW5, IRF5, FAM3B, DMPK, DEPDC7, COMMD9, ENSG00000281162, MT-TT, ENSG00000272438, CSNK2B,
ENSG00000260093, BABAM1, DIAPH1, PIGG, LOC101929566, DIS3L2, ZBTB16, NR4A3, NEK10, SRRM3, SCYL1, CPM, ASPSCR1, ENSG00000277542, PCIF1, PRPF4, YTHDF3, CCDC85C, MEGF8, KLK2, FARP1, KIF21A, AL359711.2, MTMR11, PDLIM1,
TMBIM6, CMARR, SLC35F4, PAM16, MIR210HG, MIR17HG, PAK5, LINC02412, RTF2, TRAPPC2B, CCT8, SLCO5A1, TSR1, TMEM120B, ANGPTL2, H2AC11, DEGS2, MRPL12, DDX49, CDC5L, STX3, LAMTOR5-AS1, SMARCAD1, MRPL40, HSP90B1,
GNAZ, VCF1, CCL26, MOGS, MRPL16, ATP6V0E2, ENSG00000244541, ENSG00000197912, ZNF316, CTNND1, CBX8, DYNC2I2, GOLT1B, RRP36, LTAP1, NPAS1, POLD2, GBA1, MXD4, ENSG00000237601, NT5DC2, CHCT1, MEST, MAFF, ZNF793-AS1,
ENSG00000222448, SNORA14B, RGS14, RMDN2, SEC22A, SEPTIN7P11, DMRTA1, ANO8, GPKOW, IGLV2-8, B9D2, TMEM86A, MIEF1, DOK1, OSBPL9, MGAT3, ABCB10, FAS, ENSG00000279799, MSH5, CENPS-CORT, AL162713.1, ENSG00000259235, ENSG00000159712, APBB1,
AC022113.1, AP001107.3, DTNB, JARID2, HJURP, CYC1, COG7, MRPL4, LEPROT, SAMD3, RNU6-1144P, OSBP2, BAD, ATP6V0D1, TARS1, KIF20B, ZNF8, PNO1, ENSG00000261595, MTMR14, GCN1, GET4, LOC100420127, GINS4, SMAD3-AS1,
ELOA-AS1, SLC29A1, TFAP2C, RNU6-491P, KCNQ2, NAE1, IGHV3-22, ISOC1, TTC41P, ENSG00000267147, ENSG00000226856, HCG25, ENSG00000273750, STX1A, ZFP37, SLC35A5, MAPK10, ATAD3B, TP53BP1, FGD4, ENSG00000238045, ENSG00000213310, AC005342.1, HOOK2, ENSG00000254275,
TMX1, EFHC1, NSG2, RFC1, ASIC1, ENSG00000281941, PRKACA, LINC01089, H1-4, MIR4634, FLNC-AS1, PRR5, METTL21A, CCZ1B, XPA, AC121338.2, AC021016.3, RPL21P40, GPR108, ARHGEF1, PRKCA, MGAT5, AL354707.1, LPP, ENSG00000251271,
RNU4-84P, NT5E, SEMA5B, ENSG00000243531, NPHS1, NUF2, WSB2, CALM1, PAK4, TRIM5, EGFL7, TBC1D13, INSIG2, ATP5PO, DDX53, RPL30P5, PGAP3, RNF216P1, GDF15, ZNF549, AC018730.1, ZNF432, GRAMD4, SFRP1, TOR1B,
OSBPL10, SBF2, YTHDC2, CHMP4B, GRIN3B, BCL7B, UTP14A, WDR59, INAFM1, BRINP1, MSANTD2, SUMO1, ARRDC4, WWC1, UFD1, NCAPH2, INO80B-WBP1, MSL2, PROSER2-AS1, ENSG00000269580, RND3, RNU5A-1, RNU6-228P, ENSG00000234142, TMCO2,
MIR6853, ENSG00000250770, RBAK-RBAKDN, WDFY1, PCED1B, ARAP3, WDR70, ASB5, AC015849.2, KYAT3, FSIP2, BET1L, MT-ND6, UBOX5, ENSG00000249262, SLC44A3-AS1, LINC00690, ATF4, CACNA1A, YAE1, CRYZ, GLRX3, ZSCAN5A, NHERF1, CSNK1E,
AC025271.3, ATP6V1E1, PICK1, KIF7, POLRMTP1, CRY1, FAXDC2, CREB3, ENSG00000257599, ABCA5, EGLN2, TMA7B, SEM1, TM9SF4, VPS51, PLEKHG6, EIF5A, AMACR, ENSG00000252574, STT3A-AS1, MTIF2P1, CRAMP1, TCF7L1-IT1, BRK1, ENSG00000252850,
ICAM5, ENSG00000279565, ENSG00000235629, LRP3, DNAI4, AC073957.1, HBD, NBR1, TTC31, SAMM50, LOC105375483, BX323046.1, PPP1R10P1, LINC02168, MSH6, BCCIP, FFAR4, NR3C1, CYFIP2, EIF4EBP2, RPRD2, ENSG00000256725, AL139412.1, PPP3CB, CGB1,
TNFRSF21, KIAA1217, TXNIP, RBM7, SMARCA5, EIF3F, AC011455.1, KRT18, ENSG00000248350, TADA1, AC010768.2, ZNF606, ENSG00000279631, LOC124900369, MAGI3, ENSG00000229497, DNAJC25, FLVCR1, LENG9, KLF16, TADA2A, TMEM9, ENSG00000237389, TUBB, RFWD3,
YRDC, RAP1GAP2-AS1, LAMB1, MIA3, TFAP2A, SERPINB1, TEX19, ENSG00000253981, PDS5A, ZNF658, BTK, GYPA, ALKBH1, SND1, BX284668.6, UBE3D, GSX1, CAV2, TRABD-AS1, CPSF2, EXO5, AC130324.3, PSMB1, BMP2K-DT, MRPS22,
VAV2, CCAR2, STK11IP, FAM78A, ENSG00000279865, AC084262.1, ACOXL, KLHL32, MAN1B1-DT, PRIMA1, KLHL11, RNA5S12, LOC105369728, IER3, UGDH-AS1, AC090957.1, RIMS2, ZNF598, SREK1, RNA5SP67, ENSG00000281676, EDRF1-DT, PDS5B, RBFA, ENSG00000267047,
SLC25A39, ENSG00000224032, COQ2, ENSG00000243766, KCTD6, RPL34-DT, CDCA2, AL034349.1, TMEM150C, B4GAT1, SLC25A21, VDAC3, ACBD5, AC092941.2, SMIM15, TEF, B3GALNT2, POGLUT2, DAD1, ZSWIM5, MIR4273, B3GALT5, DNHD1, ANKRD40, NLRP2,
INTS6, CCDC78, EEF2K, DNAJA1, UNKL-AS1, BRMS1L, TMEM167B, SNHG33, SCNN1A, ARMC7, ENSG00000261832, NDRG2, PARD3, PSMG1, TMEM160, EDEM1, PATJ, TOPORS, MXRA8, PCDHGB5, TMEM192, CCP110, EIF2S2, CSNK1G3, AC135782.3,
SWAP70, IL5RA, CTDP1, G6PC3, MMP11, ENSG00000272556, ENSG00000272277, CCBE1, RPS27AP4, GEMIN5, ENSG00000279268, SPAM1, AARS1, ENSG00000226944, SLC41A3, PLEKHA8P1, AL110292.1, LRRC56, ENSG00000259984, KCTD16, MRPL14, SEZ6, UBA6-DT, ZBTB10, FAAH,
TP53INP1, TTC33, CEP83-DT, H1-0, AC130343.2, SLC25A20, IMP3, DPYD, LINC02724, MAPKBP1, DARS1, ENSG00000283234, RN7SKP295, MUCL1, LINC01266, MARCHF10-AS1, OGDH, ENSG00000266575, CCDC28B, SNAP91, ENSG00000257800, HOXB13, ENSG00000277444, COQ4, PCDH9,
CAPG, PLSCR1, RIC8A, MZB1, TYK2, APBA3, EXT1, BASP1, RELT, LYPD5, ENSG00000261427, IQCH-AS1, SLC4A8, SYNE1, DCAF13, FOCAD-AS1, RGP1, ENDOG, MYO15B, LMBRD1, STX2, C19orf81, RAB11FIP1, SCD5, ENSG00000250496,
GRHL2, ENSG00000248126, ETF1, ENSG00000268581, VWA8, SPRYD4, ENSG00000260000, ENSG00000204365, SIPA1, ENSG00000250299, MIF4GD, ZBTB8B, FBRS, SNRNP25, HAT1, AC007620.2, ENSG00000254887, CIROZ, UBE2Z, PSMC3IP, DUX4L18, ENSG00000273345, MARCHF2, DBI, AC025437.5,
CLK1, MST1L, ENSG00000279422, FXN, DNAJB12, RAMP2-AS1, CATSPERG, FDXACB1, MAPK1IP1L, PPRC1, LRRC51, ENSG00000267110, ATP8B2, FDX2, ENSG00000233225, ZNF276, ZBTB42, ENSG00000267740, STIM1, ENSG00000224467, TRIT1, SASS6, PRR5-ARHGAP8, MAGI1-IT1, ATG9B,
ZNF800, VIM-AS1, QRICH1, NPDC1, LOC112268270, RIMS1, RXRA, RMND1, TRAPPC11, DCAF6, ERVMER34-1, EMD, PPP1CA, RXRB, E4F1, NDUFA6, PDXK, OMA1, DNLZ, SUMO2P14, RPL15, CRISPLD2, FAABTP, SLC27A2, RARRES1,
MDM2, ENSG00000283393, REL-DT, SNRPA1-DT, ANAPC10, MRPS30-DT, PIK3AP1, NBPF9, CEP131, LINC02611, GREB1L-AS1, PTENP1, LINC03021, SBK1, MANCR, IL15, ENSG00000224322, LOC101926907, SMIM26, SCTR-AS1, COG3, ENSG00000250966, CCDC24, NUP133, ERAP2,
WDSUB1, ZNF814, ITM2B, PRPF39, PRTFDC1, LOC100129344, CCDC137P1, RPL32P20, PARP16, CHTF8, CIB4, RXFP3, NUDT21, AL138831.2, ENSG00000267325, CDH24, ANKLE2, ENSG00000278200, FCHO1, LOC105370532, LIMD1, PPFIBP2, PKD1-AS1, LINC00426, RBM12,
NPM1, RNU4-12P, AC040904.1, CTNNA2, TCP11, SYN2, ENSG00000256293, NGFR, TBC1D17, ARG2, RASA1, XNDC1N, SNORD19, GNB2, A1BG, PSMA3, OSBP, NOC2L, CDK5, TMCC1, INPP4A, ANGPTL6, MAP3K13, DAB1-AS1, NACA,
PNPLA6, ZNF425, CFAP276, VPS35, PISD, BHLHE40, GABRA2, ENSG00000258256, STOX2, CCDC13-AS2, ENSG00000251196, CETN3-AS1, FREM2, ENSG00000266844, WWC2-AS2, RNU6-232P, IFNGR2, LRRC14B, APC2, CXCL2, NIPA2, RECQL4, SETD1B, TPCN1, TOPBP1,
LGALS8, IL12RB2, ENSG00000274874, ZBED3-AS1, SMG1P1, ANAPC7, ITGB3, GDPD1, DNAJC17, CD52, FABP3, ACBD3, FAM86JP, ENSG00000266913, ENSG00000257287, GHDC, CRTAP, ZNF692, GNG2, CELSR1, ARHGEF18, SRI, ENSG00000233547, ENSG00000271526, ATP2B1-AS1,
AP001437.1, MYL6B-AS1, ENSG00000237439, LPIN3, SAFB, AP4E1, RIPOR3, GTF2H2C, RNA5SP352, UNC45A, CCDC171, NICN1, CBR3-AS1, SMN2, SEC31A, RAB5A, LRRC8C-DT, ENSG00000225850, FAM167A, BAAT, MIR552, ENSG00000226352, ENSG00000268364, FBXL16, AL022313.2,
ENSG00000231304, JPH2, PKD2, ATP2A1, LINC02244, POU3F2, RARS1, GAREM1, KRT18P44, CST6, MCM8, ENSG00000279579, TMEM129, TYW5, CSF3R, MMGT1, HIRIP3, SSR1P2, SCLY, ENSG00000280132, EIF1, BLTP3B-DT, OTUD3, ZC3H12C, AC005154.4,
NUBP1, LRRC57, LINC00896, COA6-AS1, PHF3, DUS1L, AC012456.2, PSAP, NTMT1, CA12, NFKBIB, ENSG00000271220, FBP1, NFE2, BMP2K, MARCHF6-DT, ARFIP1, AC005921.2, DMTF1, S1PR3, SELENOM, ENSG00000255139, RRP12, AC006441.1, ENSG00000196433,
SLC1A2, LYPD4, HSD17B7, PCSK7, TUBAP11, AL161669.3, DYDC2, RASSF1, RPSAP17, DPCD, ELP3, AC091564.2, CCDC18, ENSG00000255330, SNX22, ZNF518B, PABPN1, CTBP1-DT, ACAP3, BPIFB2, ZNF461, CFAP300, EDAR, ENSG00000258999, ENSG00000249238,
INKA2-AS1, TMTC1, PGLYRP2, DNPH1, ENSG00000267452, RAD51, FZD7, CHCHD2P1, HSD11B2, PRAME-AS, FKBP15, LRP5L, MIR7850, COG2, RPS16, EFNA1, PPP1CB, WRN, PSMD12, ENSG00000279692, ART4, HHEX, ENSG00000234283, ERCC3, YEATS4,
XK, ENSG00000278962, CASC2, KBTBD2, TDP1, PROX1, RPL17-C18orf32, PRRT2, SUCLA2-AS1, KIFC1, CALCB, CTXN2, ENSG00000230084, RPS8, AC093249.2, AC100768.1, HNRNPH3, THAP3, SLC9A2, B4GALT4, LRRC78P, MROH7, SEPTIN7P13, UBLCP1, LINC01853,
SBDSP1, ACTR8, ARHGEF33, SGO1, AC092127.1, HRGP1, ZNF285, LYAR, ARHGEF3, AGRN, UBFD1, SH3BP5L, CCDC148, ENSG00000271202, COMMD3-BMI1, ENSG00000253930, F11, SELENBP1, WEE2-AS1, RPS7, BMF, GRIA2, GTF2IP1, DDX11-AS1, SPCS2,
SPSB4, TMEM145, MAGEH1, DOCK11, BECN1, RN7SL342P, TXLNA, DNAJC3, REL, MCTS2, NCOA4, DNTTIP1, TARDBP, FKRP, PTP4A1, ZNF326, POLR2H, GOLPH3L, AP001208.1, ENSG00000249249, LOC124900561, CCDC14, PHC1, LRRFIP1, TARS2,
EDN1, ZC3H12D, LOLI1, C1D, AC011700.1, EIF2B3, NCOR1, RP2, PLXNB1, ENSG00000224100, ITPRID2, RIC3-DT, LOC100287148, DACT3-AS1, LTA4H, MIR4252, CIAPIN1, CFL1P1, TVP23B, SHQ1, AC025437.4, VIPAS39, NIBAN2, ERFE, OPN5,
CDC14B, B4GALT7, WASHC3, SYNGR3, PEX39, DDIAS, MED15, ENSG00000249333, ADGRB2, CBR1, STX6, USP3, SCML2, TESMIN, RHOD, ENSG00000230731, CD22, RPS20, CHPF, ALG5, PRPF8, ZFP91, TOB1-AS1, IFT57, PA2G4,
CCAR1, ZFP14, PRAF2, SPATS2, TGFB2, USP25, OVOL1, ERCC6, CAPN5, KLHL26, ULK1, OTULIN, LCMT1-AS1, MTSS1, MDN1, ENSG00000168746, ILRUN-AS1, LINC02872, CATIP-AS1, IBA57-DT, ENSG00000227248, NME7, S100A11, SPNS3, NSMCE1-DT,
MMUT, RBM24, EME2, ENSG00000235338, INAVA, LAMTOR3, ZNF12, OCIAD2, H4C4, AC026785.3, CIZ1, ATP5MC3, GABBR2, ZFP36, AL160408.3, CSE1L-DT, REXO2, ZNF230, SEPTIN9, SPIN1, LARS1, GEMIN2, ARIH1, ENSG00000262539, NDUFB6,
ENSG00000245112, ACYP1, MGLL, LMX1B, BCAN-AS2, ATP6V0D1-DT, PTCD3, AC104506.1, H4C1, ENSG00000279931, AC000035.1, ODAD3, TSR2, ENSG00000272525, ENSG00000230191, SNX12, LOC105372988, CDC27, RAF1, PIGT, TNFAIP8, ELAVL4, CHST1, PFDN5, WAS,
DHX15, AP002770.1, AC012313.9, SLC2A9, ZNF217, MTA1, MED30, TBPL1, DGCR2, ITGB1BP1, PRDM15, SCAMP4, KAT6A, ASAH2, ELOVL3, ZNF774, USHBP1, LOC102723305, RNU4-75P, ENSG00000268957, MDP1, DNAAF10, ADGRE2, ENSG00000269469, METTL2A,
AL136141.1, SLC25A25, AL450468.2, TMEM18, DNAJC11, AC018521.3, NR0B1, ENSG00000277112, ZHX3, UBALD1, STING1, ENSG00000120709, CSRP1, NPNT, MIR5696, AC010336.1, CA1, TCF7L2, FOXA1, AL162412.1, SMIM14-DT, UBE2V1P4, KCMF1, GLS2, RITA1,
ENSG00000235790, SSPOP, LOC105370906, TVP23C, MYL12-AS1, ACTN2, ZMPSTE24, ENSG00000271616, LINC00886, ENSG00000283528, PCDHGA5, RPLP0P12, ENSG00000245750, ERI3, AC090912.1, ENSG00000280453, PRSS55, FBN1, RPGR, ACVR1, ACSS1, H3C11, NTAN1P1, ENSG00000258982, ENSG00000232743,
TPST1, MEN1, PDCD11, MBOAT1, GLCCI1, ENSG00000276141, ENSG00000268163, POLR2L, ENSG00000169084, PRPS1, ZNF398, AL109976.1, CD46, SF3B1, ENSG00000263627, RPP21, SNAP29, ENSG00000258017, ZNF627, TTC1, ACER3, AC010913.1, UBXN1, RN7SKP68, PLCB3,
TACR2, MIR4727, NMB, NOXA1, AP001267.2, ZMIZ1, ENSG00000283233, ENSG00000205361, ABRAXAS1, MOCS2, USP20, TMEM38A, PRKCH, FZD4, ENSG00000267750, LOC124904686, ZNF229, MEF2A, CNTNAP3C, PRXL2C, RAB5C, KLHL5, RGMB-AS1, GJD2-DT, MRPS24,
OTOA, RBM12B-AS1, AL358790.1, TMEM185A, GPR17, ZNF789, CIRSR, PAQR9-AS1, TAT-AS1, DEMA1, DPM2, ENSG00000234773, ENSG00000259350, PFN2, HAMP, AC007249.1, TCP10L, RBM38, ATP6V1F, HMG20B, PSMB3, AUTS2, R3HDM2, SLC2A11, JAKMIP1-DT,
BICC1, SSBL5P, LMNB1-DT, NBEAL1, ZNF385A, FAM135B, RPL9P12, ZFAND2A-DT, PDXDC1, ENSG00000279283, AL136307.1, ENSG00000280041, ZBTB35, AC006116.10, ENSG00000256943, CSRNP2, MAMLD1, ENSG00000250726, PLEKHA1, BAMBI, IQSEC2, CSAD, NDUFS6, LLPH-DT, TTC39A
